Colorectal neoplasms hereditary nonpolyposis
Homo sapiens, miEAA, MNDR precursor

microRNAs (412):
hsa-mir-222, hsa-mir-542, hsa-mir-454, hsa-mir-376c, hsa-mir-28, hsa-mir-518e, hsa-mir-323a, hsa-mir-1231, hsa-mir-658, hsa-mir-663b, hsa-mir-657, hsa-mir-422a, hsa-mir-363, hsa-mir-191, hsa-mir-659, hsa-mir-551a, hsa-mir-377, hsa-mir-141, hsa-mir-621, hsa-mir-30d, hsa-mir-1286, hsa-mir-595, hsa-mir-325, hsa-mir-367, hsa-mir-1180,
hsa-mir-628, hsa-mir-450b, hsa-mir-146b, hsa-mir-506, hsa-mir-424, hsa-mir-574, hsa-mir-544a, hsa-mir-378h, hsa-mir-373, hsa-mir-298, hsa-mir-1827, hsa-mir-199b, hsa-mir-155, hsa-mir-148a, hsa-mir-21, hsa-mir-149, hsa-mir-1179, hsa-mir-552, hsa-mir-1247, hsa-mir-382, hsa-mir-497, hsa-mir-378g, hsa-mir-214, hsa-let-7g, hsa-mir-181d,
hsa-mir-379, hsa-mir-603, hsa-mir-519b, hsa-mir-2355, hsa-mir-507, hsa-mir-429, hsa-mir-499a, hsa-mir-654, hsa-mir-519c, hsa-mir-10a, hsa-mir-378e, hsa-mir-544b, hsa-mir-23b, hsa-mir-933, hsa-mir-491, hsa-mir-601, hsa-mir-648, hsa-mir-605, hsa-mir-675, hsa-mir-489, hsa-mir-423, hsa-mir-633, hsa-mir-1275, hsa-mir-17, hsa-mir-942,
hsa-mir-18a, hsa-mir-27b, hsa-mir-1249, hsa-mir-142, hsa-mir-19a, hsa-mir-600, hsa-mir-302c, hsa-mir-484, hsa-mir-589, hsa-mir-378f, hsa-mir-1290, hsa-mir-1236, hsa-mir-134, hsa-mir-215, hsa-mir-185, hsa-mir-767, hsa-mir-488, hsa-mir-22, hsa-mir-873, hsa-mir-518f, hsa-mir-96, hsa-mir-449c, hsa-mir-378a, hsa-mir-629, hsa-mir-1245b,
hsa-mir-1224, hsa-mir-494, hsa-mir-369, hsa-mir-223, hsa-mir-326, hsa-mir-302e, hsa-mir-411, hsa-mir-127, hsa-mir-517c, hsa-mir-1260a, hsa-mir-583, hsa-mir-557, hsa-mir-451a, hsa-mir-614, hsa-mir-200c, hsa-mir-539, hsa-mir-646, hsa-let-7c, hsa-mir-2861, hsa-mir-449b, hsa-let-7i, hsa-mir-650, hsa-mir-34c, hsa-mir-33a, hsa-mir-525,
hsa-mir-642a, hsa-mir-493, hsa-mir-582, hsa-mir-503, hsa-mir-501, hsa-mir-1245a, hsa-mir-575, hsa-mir-1228, hsa-let-7b, hsa-mir-652, hsa-let-7d, hsa-mir-663a, hsa-mir-335, hsa-mir-619, hsa-mir-371a, hsa-mir-181c, hsa-mir-20b, hsa-mir-505, hsa-mir-520h, hsa-mir-640, hsa-mir-208a, hsa-mir-374a, hsa-mir-130a, hsa-mir-660, hsa-mir-642b,
hsa-mir-935, hsa-mir-15a, hsa-mir-296, hsa-mir-599, hsa-mir-608, hsa-mir-632, hsa-mir-485, hsa-mir-711, hsa-mir-1183, hsa-mir-26b, hsa-mir-1271, hsa-mir-152, hsa-mir-221, hsa-mir-708, hsa-mir-519d, hsa-mir-922, hsa-mir-1227, hsa-mir-300, hsa-mir-622, hsa-mir-431, hsa-mir-662, hsa-mir-29c, hsa-mir-523, hsa-mir-513c, hsa-mir-508,
hsa-mir-637, hsa-mir-524, hsa-mir-760, hsa-mir-520d, hsa-mir-384, hsa-mir-183, hsa-mir-4306, hsa-mir-145, hsa-mir-487b, hsa-mir-140, hsa-mir-1915, hsa-mir-1471, hsa-mir-647, hsa-mir-500a, hsa-mir-495, hsa-mir-1296, hsa-mir-340, hsa-mir-612, hsa-mir-302b, hsa-mir-610, hsa-mir-668, hsa-mir-216a, hsa-mir-590, hsa-mir-202, hsa-mir-106a,
hsa-mir-25, hsa-mir-766, hsa-mir-378i, hsa-mir-23a, hsa-mir-122, hsa-mir-518c, hsa-mir-1323, hsa-mir-448, hsa-mir-1299, hsa-mir-346, hsa-mir-370, hsa-mir-1287, hsa-mir-483, hsa-mir-130b, hsa-mir-342, hsa-mir-492, hsa-mir-18b, hsa-mir-99b, hsa-mir-532, hsa-mir-1293, hsa-mir-34a, hsa-mir-139, hsa-mir-1229, hsa-mir-299, hsa-mir-765,
hsa-mir-378c, hsa-mir-151b, hsa-mir-625, hsa-mir-150, hsa-mir-630, hsa-mir-328, hsa-mir-224, hsa-mir-95, hsa-mir-320e, hsa-mir-432, hsa-mir-365b, hsa-mir-598, hsa-mir-1258, hsa-mir-205, hsa-mir-331, hsa-mir-1322, hsa-mir-99a, hsa-mir-519e, hsa-mir-376b, hsa-mir-188, hsa-mir-1234, hsa-mir-208b, hsa-mir-596, hsa-mir-1469, hsa-mir-193a,
hsa-mir-30e, hsa-mir-198, hsa-mir-944, hsa-mir-297, hsa-mir-572, hsa-mir-10b, hsa-mir-147b, hsa-mir-510, hsa-mir-212, hsa-mir-375, hsa-mir-452, hsa-mir-1909, hsa-mir-511, hsa-mir-211, hsa-mir-1297, hsa-mir-520e, hsa-mir-151a, hsa-mir-577, hsa-mir-885, hsa-mir-1256, hsa-mir-144, hsa-mir-548c, hsa-mir-769, hsa-mir-518b, hsa-mir-4257,
hsa-mir-186, hsa-mir-182, hsa-mir-433, hsa-mir-1301, hsa-mir-193b, hsa-mir-372, hsa-mir-192, hsa-mir-378b, hsa-mir-345, hsa-mir-1273c, hsa-mir-217, hsa-mir-635, hsa-mir-545, hsa-mir-33b, hsa-mir-421, hsa-mir-617, hsa-mir-616, hsa-mir-641, hsa-mir-147a, hsa-mir-20a, hsa-mir-93, hsa-let-7e, hsa-mir-100, hsa-mir-323b, hsa-mir-671,
hsa-mir-302d, hsa-mir-132, hsa-mir-504, hsa-mir-210, hsa-mir-718, hsa-mir-320a, hsa-mir-584, hsa-mir-520b, hsa-mir-3196, hsa-mir-15b, hsa-mir-498, hsa-mir-330, hsa-mir-30a, hsa-mir-339, hsa-mir-567, hsa-mir-591, hsa-mir-455, hsa-mir-125a, hsa-mir-520c, hsa-mir-451b, hsa-mir-1266, hsa-mir-200b, hsa-mir-34b, hsa-mir-1202, hsa-mir-148b,
hsa-mir-135b, hsa-mir-200a, hsa-mir-520f, hsa-mir-32, hsa-mir-3163, hsa-mir-517a, hsa-mir-592, hsa-mir-611, hsa-mir-3186, hsa-mir-3940, hsa-mir-302f, hsa-mir-337, hsa-mir-938, hsa-mir-520g, hsa-mir-410, hsa-mir-92b, hsa-mir-216b, hsa-mir-31, hsa-mir-30b, hsa-mir-383, hsa-mir-133b, hsa-mir-502, hsa-mir-526b, hsa-mir-338, hsa-mir-500b,
hsa-mir-874, hsa-mir-190a, hsa-mir-126, hsa-mir-3148, hsa-mir-301a, hsa-mir-520a, hsa-mir-602, hsa-mir-522, hsa-mir-744, hsa-mir-107, hsa-mir-449a, hsa-mir-204, hsa-mir-106b, hsa-mir-593, hsa-mir-146a, hsa-mir-1246, hsa-mir-638, hsa-mir-1303, hsa-mir-490, hsa-mir-301b, hsa-mir-365a, hsa-mir-570, hsa-mir-513b, hsa-mir-324, hsa-mir-196b,
hsa-mir-636, hsa-mir-136, hsa-mir-615, hsa-mir-548b, hsa-mir-627, hsa-mir-564, hsa-mir-29a, hsa-mir-409, hsa-mir-425, hsa-mir-361, hsa-mir-197, hsa-mir-3151, hsa-mir-381, hsa-mir-143, hsa-mir-1305, hsa-mir-499b, hsa-mir-302a, hsa-mir-1181, hsa-mir-190b, hsa-mir-27a, hsa-mir-571, hsa-mir-195, hsa-mir-374b, hsa-mir-362, hsa-mir-655,
hsa-mir-187, hsa-mir-98, hsa-mir-569, hsa-mir-487a, hsa-mir-758, hsa-mir-624, hsa-mir-527, hsa-mir-561, hsa-mir-1207, hsa-mir-2110, hsa-mir-661, hsa-mir-154
